Organism: Homo sapiens
Source: miEAA, Cellular miRNAome Highly expressed mature

microRNAs (9):
- hsa-let-7a-5p
- hsa-miR-100-5p
- hsa-miR-125b-5p
- hsa-miR-127-3p
- hsa-miR-146a-5p
- hsa-miR-21-5p
- hsa-miR-22-3p
- hsa-miR-27a-3p
- hsa-miR-99b-5p

microRNA set: Highly expressed in Valve interstitial cell
